# CAMK2B (calcium/calmodulin dependent protein kinase II beta)

Organism: Homo sapiens
Source: KEA3, STRING library
Content: functional partners from STRING

Associated proteins (1422):
ANKRD23, NDUFB10, ADCY9, PPFIA4, CALML4, CDK5RAP1, RIPPLY2, CAPN11, CREB5, FZD1, PTBP2, IGSF21, HDAC2, SLC24A3, HSD11B1, SUSD4, FGFR4, LGI1, PDE3A, PPFIA2, ABCC8, CNDP1, KRAS, FOXP1, CDC20,
NDUFB4, CLEC2L, CYFIP2, MUSK, HCN3, NEUROD1, TTC5, LSAMP, SCRIB, AFDN, ARCN1, COQ5, FXR2, CACNA1H, GPR17, UBA1, ZNF843, BEGAIN, HDDC3, GNA14, OPCML, SCN2B, SLC8A2, RBFOX1, COX6A1,
GFAP, UTRN, ADCYAP1R1, PLK5, GRID2, APBA2, NPAS3, CCDC42, EIF4E2, CREB3L4, PKIA, LIN7B, GRB2, ETS1, SNAP25, OGT, CNIH3, DRC8, CDC25C, WASF1, KCNJ9, ANO4, GABRA1, PEX5L, COX6B1,
LRFN2, NGB, GRIA2, ZNF365, PPP1R14D, ANKS1B, HTR1E, PDIA2, GABRA2, MYBPC1, FEZ2, GRID1, CACNA2D3, LMO3, KALRN, CAMK2A, DCLK1, INSR, AKAP6, RGS8, WDR38, UBE2D1, FLNA, PCSK2, PHKB,
ATF2, SPOCK3, MYL12A, CDK5, MYT1L, EYS, EFCAB11, PPP3R1, TUBA1B, RAP1GAP, RIMS4, AKT1, PRICKLE2, NKX6-1, PPP2R1A, STAT1, ATG7, NLGN2, STIM2, EPM2A, CACNG7, KLHL30, PARD6A, CALM3, MPP7,
OXTR, EPHB1, UBE2E3, SMARCE1, SYN1, SCG3, FAM131B, CACNG2, DPP6, MMD2, CTXN2, ARRB2, TMEM151A, FSTL5, MYL7, INSRR, ICMT, CAV2, GPM6B, SMTNL1, RTN1, CIT, PNMA8B, AMER2, DLG3,
MAPK6, CARD19, KCNH6, TMEM151B, EPHA1, FUT9, KCNT1, CAMK2D, PABPC1L2B, ERG, PRSS12, SH3GL2, DST, ASXL1, UNC13C, PAX4, PRKACB, MAPK3, LRP6, SLC17A7, CPLX1, SARM1, ACTL6B, GRM4, SYT13,
DNAAF2, AKAP9, GABRA4, PPP1R1A, NELL2, ADRA1B, LEF1, SEZ6L, GSTA4, CLCA1, NOL4, HDAC1, GRIN3A, PARP2, ZNF652, HSF1, DUS1L, EPS8L2, SYN3, CACNA1F, GSTM5, CAMK2G, IFITM1, MAPK11, EPHB4,
KCNIP4, ITGB1, RXRG, BSN, PIK3CA, MDM2, MAPK15, SLC8A3, RUNDC3A, SYK, SHC3, CALB1, CDC42BPA, LIN7A, CDK5R1, KCNH7, KCNIP2, SLC4A3, DLG1, CDC34, KCNMA1, GJD2, OLAH, SULT4A1, CHGA,
TNNC1, NEFM, HUWE1, LRRN2, APLP1, ACTN4, CABIN1, NFASC, CACNB3, CRB2, MIB2, SLC6A3, CLCN4, CARD10, CPNE6, MET, SHANK1, KCNH1, MAP2K2, SPTB, SNED1, CTNNAL1, INS, CIB1, TUBG1,
NKAIN2, SAE1, NLGN1, HDAC9, RGL3, SCN1A, PHYHIPL, NXPH3, ELAVL1, DVL3, ERBB3, SHANK2, SLC6A17, CDH10, LONRF1, TRPV1, EFCAB7, TUBB6, TNPO3, IPMK, MPPED1, CAMKK2, MAP6D1, LBR, TTLL7,
CELF5, AP5B1, DAO, CAMK4, BARHL2, CKM, GRIK3, CAPN9, PIK3C3, GRIP1, MARCKS, GUK1, PLEKHB1, PRODH2, NADK, RORB, ROCK2, PCDHA1, NEURL1, KCNIP3, ARC, ITPKA, HPCAL1, VAMP2, TTC17,
AMPH, HEPN1, UNC5A, OR14I1, ATP2A3, C1QL3, USP32, TAF1C, OCM2, NMNAT2, PTK2B, SCG5, LAT2, GRM2, TTC9B, SLITRK3, SAMD11, CAMKK1, STXBP5L, CACNA1D, LINGO1, GAS2L2, CAPN8, SPPL2C, NOVA2,
CKMT1A, SPOCK2, CAPN6, CABP1, CABP4, CAPN3, CRHBP, DRD2, BRINP1, MYL3, SPTBN4, RACGAP1, BRSK1, PDE4C, ADCY2, NEGR1, ATP6V1E2, NEFL, CACNG3, TECR, GRM8, SLCO4C1, SCN9A, PIP4K2B, ATP2A1,
DNM1, IL3, THTPA, ZIC4, UBE2O, SYN2, TMEM145, ANKRD34C, VRK3, GAD1, SCN5A, NT5C1A, SORBS2, GABBR2, RAP1B, CKMT1B, COL4A3, CPLX2, STX11, MYC, EPS8L1, OLIG2, BRSK2, SYNGAP1, CALM2,
CAMKV, HS6ST3, CYBB, GMEB2, GPRIN1, MAP2K6, CAPZA2, CETN1, FIBP, CACNA1G, PURA, CACNA2D1, DISC1, MPP2, NELL1, MAPK12, VSTM2B, HMGXB4, GJB6, TNNI3K, EPS8, SLITRK1, STMN1, TNR, THRB,
PDE4D, CACNA1C, EPHA4, RASA3, SLC39A12, ERBB4, GRIN2A, NRG3, BIRC6, NBR1, SHISA6, TXNL4A, RASGRF1, SST, GAP43, CHD8, CDC42, MYL12B, ANK1, MBP, UBA7, UBE2R2, TCEAL6, GNG3, UNC13A,
KCNG2, ADCY4, UBA3, ATP8A2, HMGCLL1, MPP3, TSPAN7, TPPP, OLFM3, FZR1, EIF4A3, SLC6A1, KCNJ12, MPPE1, NRSN1, IQSEC3, STX3, PIRT, CREB3L2, ATXN2L, CIB3, EPHA3, EPN1, FOS, SPTBN2,
CAPN5, TANC1, HCN2, ATF6B, CD244, SPECC1, TM7SF2, MAP2K3, TCF7L2, SRRM4, RAPGEF4, NOTCH1, DLG2, CTXN3, BIN2, VWA5B2, FRMD4A, SEPTIN4, KCTD16, PDLIM3, CTNNA3, PALS2, GSTA3, GNB2, YES1,
RAB3C, LAT, ERICH3, CTNNA2, CD2AP, CACNG1, TLCD4, TYRO3, EGR1, TCEAL2, ARHGDIG, MAPK13, FLI1, HPCAL4, FABP3, ASTN1, DEAF1, DVL1, PDYN, CDH8, NRAS, NEUROD6, KATNAL2, CELF3, SCN4A,
DMAC2, LRFN5, HIF3A, CREBBP, AIF1L, GRIN2B, DMAC2L, ZBTB20, GJC1, STIM1, PKDCC, GOLGA7B, PCSK1N, SUMO1, PACSIN1, MAPK7, PRKCB, CDC42BPG, RYR2, UBE2B, CABP7, RBFOX3, ANK3, EGF, CACNA1A,
EPHB2, BRINP2, OPALIN, UBA6, MAPK4, RPH3A, ATP2A2, HTR1A, CACNB4, NTSR2, CTNND2, PDE4DIP, GPR62, RRAS, FUBP1, BLMH, CACNG4, GATA4, NEURL1B, SOWAHA, PIK3CB, STMN2, MATN4, CRHR1, CAMK2N1,
SCN3A, DLGAP1, SYNPO, RGS7, TMOD2, CREB3, MIB1, HAPLN2, GABPB1, EPAS1, CLVS2, DLL1, HIF1A, CALML3, KCND3, TBL1X, HOMER2, ARHGAP29, UBE2C, UBE2QL1, DRD1, PRKN, CHN1, DLGAP2, RAB3B,
TESC, PALS1, INA, CACNG5, FILIP1, G6PC1, TYR, CAMK2N2, AQP4, CIB4, UBE2J1, GNG13, TNF, CAPN1, ABL2, ITGB3, MYCBP2, HDAC5, KCNK9, UBA2, LRRC4B, GUCA1C, AXIN1, GRIK2, SYNPR,
SCD5, GJA5, CCK, NOTCH4, ADAMTS7, KCNQ2, EFCAB3, PVALB, KCNK4, EFCAB9, SEZ6L2, NPBWR2, ZNF580, NOS3, PRRT1, DLGAP3, DCC, ACTN1, CETN3, FYB1, JPH3, CBLN2, MYL9, ZCCHC12, SNX7,
CHRNB3, ERCC6L, PDE3B, CORO6, GYS1, CACNA1B, NWD2, PIK3CG, TRIM9, RAP2B, ADCY8, RIPK4, TAGLN3, PTK2, AKT2, FXR1, PDE4B, CSRP3, RCAN2, MAP3K9, CAV1, MAP3K10, PSMA2, SV2A, SRF,
SRCIN1, RIMS2, RASA2, NAE1, BMPR1B, UBE2I, SYNE1, FOXO3, SPDYE4, JHY, ROCK1, GNAL, GAPDHS, ATP2B2, ADCY6, LDB3, NCALD, CAMTA1, GRIA1, SSTR4, AIF1, ELMOD1, SYT9, MICAL3, TUBB,
PRKCZ, RASGEF1C, SYNDIG1L, ITGB8, SH2D1A, EPN2, EPHB6, GABRA6, ALPK1, GABRG2, OCM, GABRA3, SMARCD3, SCN4B, GSK3A, MICAL2, DOCK3, KCNH2, RNF112, CASQ1, SPDYA, TMEM179, CHP2, TAS1R2, SNCB,
GNAI2, STMN4, CACNB1, GRIK1, TIMD4, DLL4, VAV1, CALM1, GJC2, DISP2, EFCAB13, MATN2, KCNA7, SNCA, ELAVL4, KSR2, PRRT2, LGI4, REM2, NKX2-2, KIF2B, EEF1A2, MYL6, SOHLH1, TMEM242,
MCL1, ADCY3, SIPA1L3, KCNJ4, MEF2A, DMPK, SLC32A1, ITGA8, CRMP1, CRYAB, LRTM2, A1BG-AS1, HAPLN4, LONRF2, STX1B, RGS7BP, NALCN, ACTN2, THBS4, CEND1, LRRTM3, PYGM, MTMR7, PDE6C, LONRF3,
KIF1B, FLII, DLG5, CTNNA1, ATP6V1G2, CELF4, CARD14, SLIT3, PDZRN4, PPP1R8, AKAP7, KRT222, RPRML, PSD2, KLC1, FRRS1L, WNT1, PTPN5, PPP3CC, UBE2D2, KCNA1, DAAM1, SLC6A7, JAK1, NCS1,
PRKCE, MYL5, DRP2, PURG, AGAP2, NPAS1, MAG, GRM6, NXPH1, DBI, PDPK1, ATXN2, LIMA1, UBLCP1, BARHL1, CADPS, MAPK10, ATF1, PDZD4, DGKZ, SCN3B, NFAT5, SORCS3, SF3A1, SCN7A,
FGF12, GSK3B, ATP13A2, ITGB2, L1CAM, ADCY7, SCN10A, SCN2A, NNAT, SHD, ST8SIA3, PPP1CA, CIB2, MOBP, MOB3C, KCNIP1, GAD2, LGI3, MAP6, TP53, CABP5, SCN1B, MYL4, LRRK2, SMTNL2,
CYFIP1, LCK, SHISA7, RBM28, YWHAZ, PPP1R12B, MAP1B, GPRC6A, PURB, PPP3R2, WSCD2, ATP2B3, NLGN4X, KCNF1, ZDHHC22, CDH11, MYLK, KSR1, CBLN4, CHRM2, CDC42EP4, CA10, FHL5, SMTN, MITF,
RGS11, JPH4, NPY5R, CACNA1I, NAP1L2, CTNND1, GPM6A, CNTN2, ATP6V1H, PHYHIP, PNCK, HPCA, CREB3L1, DNER, FRMPD4, ATP13A4, SQSTM1, FZD9, TUBG2, KCNA2, KIF1A, KLK8, KCNC2, ASPNAT, EFCAB6,
RYR1, EP300, PGBD5, CALN1, NTRK3, UBE2L6, NDRG2, TSC1, SIM1, CACNG8, CIMIP2B, SUMO4, PRKX, CREB1, JUNB, GCC1, UNC5C, SCGN, FGFR3, SYT4, TRPC3, SLC1A3, KIF5C, MAP2, LRRK1,
FEZ1, ATP6V0D1, UBE2K, PLCB3, ARVCF, CBLN1, PARP3, PAX6, CASK, DLGAP4, IFNGR2, GAS2, TAFA1, LCP2, ARHGAP32, GNAQ, CACNA1E, PIP5K1B, UBE2L3, EXD1, UBE2E1, FBN1, GMEB1, CHRM4, CSE1L,
HRH1, IFNG, FAM107A, VSTM2A, ASAH1, MPDZ, GRIA4, GABRD, GRIN2D, SORBS1, TUBA8, KIAA2012, SPARCL1, HES1, MYL6B, GRM3, ITGB7, NCAN, UBE2A, SCG2, UBE2D3, CLXN, RASL10B, RALYL, SCAMP5,
ZNF710, SLITRK2, PRKAR2B, GUCA1B, MAGI3, ILK, APOD, CACNG6, SLC17A6, CLSTN2, PCP4, NRXN2, RAF1, ATP6V0D2, PRKG2, CACNA2D2, ATP6V0C, RAP1A, ST8SIA5, YWHAB, ITPKB, SYT11, TANC2, SYT7, PRR35,
PLCD3, PERM1, MAPK1, OPN4, UBE2E2, CRIP3, UBE2U, DNM3, CAMK1G, CHD5, STX1A, SVOP, ITGB6, ITPR2, PLCG2, SRC, AKT3, TUBB2B, CAPZB, CLSTN1, STXBP1, CNTNAP1, MEF2C, GRIN3B, ABL1,
PATJ, PPFIBP2, SYT5, PCLO, SLC12A5, CCND1, LRRFIP2, ATCAY, UBE2N, SYT2, VSNL1, GRIN2C, MYRIP, SPON1, HTR5A, COPG2, EPS8L3, PCSK1, GNA11, CHRM1, SEZ6, ELAVL2, GABRB1, ARRB1, SYP,
LRRC3B, AKAP5, NFATC2IP, SCRT1, NRXN1, MEF2D, RESP18, GRIN1, ARFGEF1, NCAM1, UBE2T, GRM7, DRD5, SLC1A2, ATP6AP1, VCL, ZAP70, CNTN6, ERBB2, KCNJ3, EPHA6, NR1D1, SIPA1L1, DTX3, CLK4,
RHBDL3, PDZD2, HTR2C, RAC1, NKX6-2, GNAI1, RAPGEFL1, ST8SIA1, PDE1A, PPP3CA, NPDC1, GDF1, VSTM2L, GABRE, STX4, PLCB2, PARP4, TMOD1, PTEN, SYNDIG1, UNC13B, LRRFIP1, MAP3K5, ATP1B2, CETN2,
BDNF, GPR12, CLK1, GRIA3, PLCG1, F13A1, RASSF3, RAB3A, MYT1, ACTA1, TEX12, PPFIA3, ARHGAP45, LHFPL4, CADM2, AVPR1A, PLCB4, MBNL1, CCKBR, UBE2G1, IP6K3, ADCY1, FBXO43, EIF4E1B, RIMS1,
TAS1R1, SLC2A2, DUSP26, TBR1, ITPR3, ACTB, CAPRIN2, PRR18, JAK2, G6PC2, ITGB4, CHRM3, CHP1, NPTXR, LRRTM1, RASD1, NWD1, MOG, SLC8A1, GABRQ, ENO2, MAPK8IP2, ARHGAP33, NXF1, HCN4,
TNIK, DPP3, MPP1, GALNT9, PEX2, ACTN3, MAGEE2, NTRK2, ATP1A3, TMEM130, KPNB1, SRGAP3, UBE2S, CHRNB2, HCN1, TNNT3, RASSF6, PPFIA1, FLNC, ASB3, ANO3, NPAS4, ACSL6, TUBB2A, SLC30A2,
PLA2G4E, MPP4, TBL1XR1, KCNH3, CHGB, ZIC1, CCDC85A, TUBB4A, LY6H, GPR158, TAS1R3, TNNI2, VWC2L, PARP1, SLC49A3, DDN, CREB3L3, PCDH9, CNTNAP4, SNAP91, MYOM3, CALB2, PPP1CB, FBXL16, EPHA8,
EPHA7, PRKCG, ATP2B1, ARHGAP28, PHACTR3, SEPTIN3, TMEM235, HRH3, KCNC1, PRSS35, LRRN3, CNIH2, GNAO1, LIN7C, KCNJ11, MYO6, PI4KB, HEPACAM, DVL2, CASR, FYN, CDK5R2, GAPDH, ATP6V1E1, GSTM3,
TCF7, DCLK2, TENM2, CKB, SLC4A10, YWHAE, ITGBL1, YWHAG, UBE2W, EPB41L1, GPR6, KCND2, KCNA4, CD28, OLIG1, CARTPT, EGFR, GRM1, C1QL2, NUDCD3, LMAN1L, MOCS3, PIK3CD, CARD11, DLK2,
AMPD1, CCDC122, CASKIN1, SCN8A, UBE2Z, HTR2A, GRIK4, KRT31, STX19, NEUROD2, BMAL1, SPATA21, RBFOX2, SIM2, SIPA1L2, TRRAP, RIPK3, STS, MYL10, RIT2, NLGN3, MYL11, PMP2, GPR88, MAPT,
CAPN2, CNTN1, SYNGR1, SLC30A8, ZNF500, EFR3B, NRXN3, TNNT2, PAK3, RHBDL2, BRAF, KLRD1, SYT3, HOMER1, ARR3, CALML5, FBN2, ATP1B1, NTF3, FLNB, SV2B, STX2, TNNC2, NPL, EPHA2,
FRK, MYL1, PKP4, SYT1, DIRAS2, DYNC1I1, GNA12, NDRG4, RAB6B, KAZN, TCF7L1, FAM163B, DGKB, ATP13A3, DSCAML1, ITM2B, CDC42BPB, ELAVL3, CHL1, RGS4, APBA3, WDR17, NOVA1, CAMTA2, TXK,
KLHL1, PPP1CC, ZNF536, TCEAL5, PTPRN, MORN1, RASGRF2, CDH22, EPHA5, ADAM11, ADCY5, PPP3CB, CTLA4, UBE2D4, CRB1, LRRC4C, PLP1, CACNA1S, ITPR1, AMER3, SPHKAP, SPECC1L, DCAF8, NOS1, ANK2,
PDE1C, SLC24A2, HRAS, DMD, MYL2, FAIM2, CHST1, EPHA10, FGF14, PDE4A, KCTD8, PTPRT, TTBK1, ARPP21, SLC30A3, PLS3, PLCXD2, CADM3, HHATL, RYR3, GRM5, SUMO3, GUCA1A, CABP2, FBN3,
DLG4, CALML6, PPP1R2, CSK, ADD3, SON, CPLX3, CTNNB1, CHRM5, HOXD8, APBA1, IFNGR1, CCM2L, COPG1, PLCB1, KIF5A, SOCS7, MAPK14, CHRNA4, ARHGEF10, SAG, CACNB2, GABRB2, RAB9B, ATP1A2,
LRGUK, TMEM59L, RCVRN, MT3, ASCL1, APBB1, MST1R, ATF4, RABEPK, VAMP1, GABRG1, ASIC2, ATP2B4, FMR1, MARCHF4, CACNA2D4, CNKSR2, GCK, DTNA, IGF1R, DPYSL2, CFC1, PRKCI, DFFA, UBA5,
CNN2, LAX1, GUF1, CASP2, PRKAR1B, PCM1, SUMO2, ZBTB32, NHLRC1, PI3, GRIK5, CPE, GPR37L1, GABRB3, CDH6, KCNH5, PPP2R2C, ARHGEF10L, EPHB3, CALY, SOS1, GRAP2
